Organism: Saccharomyces cerevisiae S288C
Source: Saccharomyces Genome Database phenotype annotations

Genes whose perturbation gives this phenotype (135):
- PMR1 (Ca(2+)/Mn(2+)-transporting P-type ATPase PMR1): null, systematic mutation set PMID:34071169
- BOP2 (Bop2p): null, systematic mutation set PMID:34071169
- LAS21 (mannose-ethanolamine phosphotransferase LAS21): null, systematic mutation set PMID:34071169
- VMA3 (H(+)-transporting V0 sector ATPase subunit c): null, systematic mutation set PMID:34071169
- SEC28 (coatomer subunit epsilon): null, systematic mutation set PMID:34071169
- TRP1 (phosphoribosylanthranilate isomerase TRP1): null, systematic mutation set PMID:34071169
- MOG1 (Ran GTPase-binding protein MOG1): null, systematic mutation set PMID:34071169
- RPL13B (60S ribosomal protein eL13 RPL13B): null, systematic mutation set PMID:34071169
- YNL296W: null, systematic mutation set PMID:34071169
- ARG2 (acetyl-CoA:L-glutamate N-acetyltransferase): null, systematic mutation set PMID:34071169
- ADK1 (adenylate kinase ADK1): null, systematic mutation set PMID:34071169
- SRB2 (Srb2p): null, systematic mutation set PMID:34071169
- UBP15 (ubiquitin-specific protease UBP15): null, systematic mutation set PMID:34071169
- YML012C-A: null, systematic mutation set PMID:34071169
- ADH1 (alcohol dehydrogenase ADH1): null, systematic mutation set PMID:34071169
- ATG8 (ubiquitin-like protein ATG8): null, systematic mutation set PMID:34071169
- RIB4 (lumazine synthase RIB4): null, systematic mutation set PMID:34071169
- SER1 (O-phospho-L-serine:2-oxoglutarate transaminase): null, systematic mutation set PMID:34071169
- GET4 (protein GET4): null, systematic mutation set PMID:34071169
- ATG13 (serine/threonine protein kinase regulatory subunit ATG13): null, systematic mutation set PMID:34071169
- PCP1 (rhomboid protease PCP1): null, systematic mutation set PMID:34071169
- SNF12 (Snf12p): null, systematic mutation set PMID:34071169
- YGL024W: null, systematic mutation set PMID:34071169
- TPK1 (cAMP-dependent protein kinase catalytic subunit TPK1): null, systematic mutation set PMID:34071169
- VPS63 (Vps63p): null, systematic mutation set PMID:34071169
- QCR10 (ubiquinol--cytochrome-c reductase subunit 10): null, systematic mutation set PMID:34071169
- YME2 (Yme2p): null, systematic mutation set PMID:34071169
- VMA7 (H(+)-transporting V1 sector ATPase subunit F): null, systematic mutation set PMID:34071169
- ADA2 (chromatin-binding transcription regulator ADA2): null, systematic mutation set PMID:34071169
- NPL3 (mRNA-binding protein NPL3): null, systematic mutation set PMID:34071169
- POS5 (NADH kinase): null, systematic mutation set PMID:34071169
- SEC22 (SNAP receptor SEC22): null, systematic mutation set PMID:34071169
- CPR2 (peptidylprolyl isomerase CPR2): null, systematic mutation set PMID:34071169
- ARP5 (actin-related protein ARP5): null, systematic mutation set PMID:34071169
- JJJ2 (Jjj2p): null, systematic mutation set PMID:34071169
- ROX3 (Rox3p): null, systematic mutation set PMID:34071169
- VPS52 (Vps52p): null, systematic mutation set PMID:34071169
- PRO2 (glutamate-5-semialdehyde dehydrogenase): null, systematic mutation set PMID:34071169
- TUP1 (chromatin-silencing transcriptional regulator TUP1): null, systematic mutation set PMID:34071169
- VAM7 (Vam7p): null, systematic mutation set PMID:34071169
- YER091C-A: null, systematic mutation set PMID:34071169
- ATG12 (Atg12p): null, systematic mutation set PMID:34071169
- GYP1 (GTPase-activating protein GYP1): null, systematic mutation set PMID:34071169
- STE11 (mitogen-activated protein kinase kinase kinase STE11): null, systematic mutation set PMID:34071169
- URE2 (glutathione peroxidase): null, systematic mutation set PMID:34071169
- SGT2 (Sgt2p): null, systematic mutation set PMID:34071169
- SNF6 (Snf6p): null, systematic mutation set PMID:34071169
- VMA8 (H(+)-transporting V1 sector ATPase subunit D): null, systematic mutation set PMID:34071169
- TAF14 (TATA-binding protein-associated factor TAF14): null, systematic mutation set PMID:34071169
- YDR433W: null, systematic mutation set PMID:34071169
- YDR157W (uncharacterized protein): null, systematic mutation set PMID:34071169
- BUR2 (Bur2p): null, systematic mutation set PMID:34071169
- TRK1 (Trk1p): null, systematic mutation set PMID:34071169
- ISA1 (Fe-binding Fe/S cluster assembly protein ISA1): null, systematic mutation set PMID:34071169
- SWI3 (Swi3p): null, systematic mutation set PMID:34071169
- FKS1 (1,3-beta-D-glucan synthase): null, systematic mutation set PMID:34071169
- KGD2 (dihydrolipoyl transsuccinylase): null, systematic mutation set PMID:34071169
- GSH1 (glutamate--cysteine ligase): null, systematic mutation set PMID:34071169
- MRPL23 (mitochondrial 54S ribosomal protein uL13m MRPL23): null, systematic mutation set PMID:34071169
- MRE11 (MRX complex nuclease subunit): null, systematic mutation set PMID:34071169
- VPH2 (Vph2p): null, systematic mutation set PMID:34071169
- GAL11 (Gal11p): null, systematic mutation set PMID:34071169
- EAF1 (Eaf1p): null, systematic mutation set PMID:34071169
- SEC66 (Sec63 complex subunit SEC66): null, systematic mutation set PMID:34071169
- VAM6 (Vam6p): null, systematic mutation set PMID:34071169
- RGP1 (Rgp1p): null, systematic mutation set PMID:34071169
- VPS65 (Dubious open reading frame; unlikely to encode a functional protein, based on available experimental and comparative sequence data; not conserved in closely related Saccharomyces species; 75% of ORF overlaps the verified gene SFH1; deletion causes a vacuolar protein sorting defect and blocks anaerobic growth): null, systematic mutation set PMID:34071169
- NEM1 (Nem1-Spo7 phosphatase catalytic subunit NEM1): null, systematic mutation set PMID:34071169
- CSE2 (Cse2p): null, systematic mutation set PMID:34071169
- LOA1 (lysophosphatidic acid acyltransferase LOA1): null, systematic mutation set PMID:34071169
- VMA13 (H(+)-transporting V1 sector ATPase subunit H): null, systematic mutation set PMID:34071169
- CLA4 (serine/threonine protein kinase CLA4): null, systematic mutation set PMID:34071169
- CPA1 (carbamoyl-phosphate synthase (glutamine-hydrolyzing) CPA1): null, systematic mutation set PMID:34071169
- TPM1 (tropomyosin TPM1): null, systematic mutation set PMID:34071169
- RPA14 (DNA-directed RNA polymerase I subunit RPA14): null, systematic mutation set PMID:34071169
- NBP2 (adaptor protein NBP2): null, systematic mutation set PMID:34071169
- OST4 (olichyl-diphosphooligosaccharide--protein glycotransferase OST4): null, systematic mutation set PMID:34071169
- FYV6 (Fyv6p): null, systematic mutation set PMID:34071169
- IRA2 (Ras GTPase activating protein IRA2): null, systematic mutation set PMID:34071169
- VMA1 (H(+)-transporting V1 sector ATPase subunit A): null, systematic mutation set PMID:34071169
- BEM2 (GTPase-activating protein BEM2): null, systematic mutation set PMID:34071169
- DCC1 (Dcc1p): null, systematic mutation set PMID:34071169
- ERG3 (C-5 sterol desaturase): null, systematic mutation set PMID:34071169
- TYR1 (prephenate dehydrogenase (NADP(+))): null, systematic mutation set PMID:34071169
- RPN4 (stress-regulated transcription factor RPN4): null, systematic mutation set PMID:34071169
- HTL1 (Htl1p): null, systematic mutation set PMID:34071169
- PFK2 (6-phosphofructokinase subunit beta): null, systematic mutation set PMID:34071169
- ECM33 (Ecm33p): null, systematic mutation set PMID:34071169
- SMI1 (Smi1p): null, systematic mutation set PMID:34071169
- DDI3 (cyanamide hydratase): null, systematic mutation set PMID:34071169
- SCP160 (Scp160p): null, systematic mutation set PMID:34071169
- PRO1 (glutamate 5-kinase): null, systematic mutation set PMID:34071169
- RTF1 (RNA polymerase-associated protein): null, systematic mutation set PMID:34071169
- GET1 (GET complex subunit GET1): null, systematic mutation set PMID:34071169
- SSN3 (cyclin-dependent serine/threonine protein kinase SSN3): null, systematic mutation set PMID:34071169
- LAF1 (Laf1p): null, systematic mutation set PMID:34071169
- GON7 (chromatin DNA-binding EKC/KEOPS complex subunit GON7): null, systematic mutation set PMID:34071169
- YME1 (i-AAA protease YME1): null, systematic mutation set PMID:34071169
- MED2 (Med2p): null, systematic mutation set PMID:34071169
- SER2 (phosphoserine phosphatase): null, systematic mutation set PMID:34071169
- BUD25 (Bud25p): null, systematic mutation set PMID:34071169
- ERG2 (C-8 sterol isomerase ERG2): null, systematic mutation set PMID:34071169
- YOR331C: null, systematic mutation set PMID:34071169
- LAM1 (Lam1p): null, systematic mutation set PMID:34071169
- CTF4 (chromatin-binding protein CTF4): null, systematic mutation set PMID:34071169
- VAM3 (SNAP receptor VAM3): null, systematic mutation set PMID:34071169
- TPS2 (trehalose-phosphatase TPS2): null, systematic mutation set PMID:34071169
- TRP5 (tryptophan synthase TRP5): null, systematic mutation set PMID:34071169
- VMA16 (H(+)-transporting V0 sector ATPase subunit c''): null, systematic mutation set PMID:34071169
- ADE3 (trifunctional formate-tetrahydrofolate ligase/methenyltetrahydrofolate cyclohydrolase/methylenetetrahydrofolate dehydrogenase ADE3): null, systematic mutation set PMID:34071169
- YPT6 (Rab family GTPase YPT6): null, systematic mutation set PMID:34071169
- VMA4 (H(+)-transporting V1 sector ATPase subunit E): null, systematic mutation set PMID:34071169
- SHP1 (protein phosphatase regulator SHP1): null, systematic mutation set PMID:34071169
- CHS5 (Chs5p): null, systematic mutation set PMID:34071169
- CCS1 (copper chaperone CCS1): null, systematic mutation set PMID:34071169
- BMT5 (25S rRNA (uracil2634-N3)-methyltransferase): null, systematic mutation set PMID:34071169
- TIF3 (Tif3p): null, systematic mutation set PMID:34071169
- FUR4 (uracil permease): null, systematic mutation set PMID:34071169
- VPS16 (tethering complex subunit VPS16): null, systematic mutation set PMID:34071169
- VPS54 (Vps54p): null, systematic mutation set PMID:34071169
- SIP3 (Sip3p): null, systematic mutation set PMID:34071169
- OCH1 (initiation-specific alpha-1,6-mannosyltransferase): null, systematic mutation set PMID:34071169
- SRB5 (Srb5p): null, systematic mutation set PMID:34071169
- SAC3 (Sac3p): null, systematic mutation set PMID:34071169
- ERG28 (Erg28p): null, systematic mutation set PMID:34071169
- VPS35 (retromer subunit VPS35): null, systematic mutation set PMID:34071169
- CIK1 (Cik1p): null, systematic mutation set PMID:34071169
- ATP2 (F1F0 ATP synthase subunit beta): null, systematic mutation set PMID:34071169
- CNM67 (Cnm67p): null, systematic mutation set PMID:34071169
- TRP2 (anthranilate synthase TRP2): null, systematic mutation set PMID:34071169
- ATG10 (E2-like conjugating enzyme): null, systematic mutation set PMID:34071169
- PHO85 (cyclin-dependent serine/threonine-protein kinase PHO85): null, systematic mutation set PMID:34071169
- VPS61 (Dubious open reading frame; unlikely to encode a functional protein, based on available experimental and comparative sequence data; not conserved in closely related Saccharomyces species; 4% of ORF overlaps the verified gene RGP1; deletion causes a vacuolar protein sorting defect): null, systematic mutation set PMID:34071169
- ULS1 (translocase ULS1): null, systematic mutation set PMID:34071169
- UME6 (DNA-binding transcriptional regulator UME6): null, systematic mutation set PMID:34071169

Phenotype: resistance to chemicals: decreased (Polygodial)
Parent terms: is a resistance to chemicals: decreased
